Organism: Drosophila melanogaster
Source: Alliance of Genome Resources curated wild-type expression

Genes expressed here (12):
- dpn (deadpan): (third instar larval stage, immunohistochemistry) PMID:20724446
- klu (klumpfuss): (third instar larval stage, immunohistochemistry) PMID:23665475
- E(spl)m8-HLH (Enhancer of split m8, helix-loop-helix): (late third instar larval stage, in situ reporter) PMID:21146517
- RPA3 (Replication protein A3): (late third instar larval stage, immunohistochemistry) PMID:23407946
- hth (homothorax): (larval stage, immunohistochemistry) PMID:23783517; (third instar larval stage, immunohistochemistry) PMID:23665475
- rho (rhomboid): (third instar larval stage, immunohistochemistry) PMID:20724446
- slp1 (sloppy paired 1): (larval stage, immunohistochemistry) PMID:23783517; (third instar larval stage, immunohistochemistry) PMID:23665475
- slp2 (sloppy paired 2): (larval stage, immunohistochemistry) PMID:23783517; (third instar larval stage, immunohistochemistry) PMID:23665475
- D (Dichaete): (third instar larval stage, immunohistochemistry) PMID:23665475; (larval stage, immunohistochemistry) PMID:23783517
- Nop56 (Nop56): (third instar larval stage, immunohistochemistry) PMID:24077308
- tll (tailless): (larval stage, immunohistochemistry) PMID:23783517
- ey (eyeless): (larval stage, immunohistochemistry) PMID:23783517; (wandering third instar larval stage, in situ reporter) PMID:23665475; 1 more

Structure: medulla forming neuroblast
A neuroblast that is the precursor of the medulla. The neuroblasts that give rise to the outer medulla neurons are located in the medial edge of the larval outer optic anlage, whereas the neuroblasts that give rise to the inner medulla neurons are located in the larval inner optic anlage.
Identifier: FBbt:00001938
Parent terms: is a optic neuroblast; part of larval optic anlage
